Organism: Caenorhabditis elegans
Source: WormEnrichr library Coexpression Predicted GO Biological Process 2018
Set type: genes predicted for the term from their co-expression with genes already linked to it

Genes (177):
dep-1, unc-7, nep-2, pry-1, daf-5, ipla-2, abts-3, asd-2, lin-59, cca-1, kgb-1, vhp-1, tmc-1, gpa-7, clip-1, unc-14, egl-2, fbxl-1, toca-1, cdka-1, unc-82, sma-9, svh-2, syd-1, syx-2,
tom-1, ptp-3, egl-19, aex-3, unc-73, dyn-1, mef-2, snf-11, madd-2, unc-36, unc-2, trk-1, cpna-1, hlh-30, hif-1, sup-12, camt-1, marc-5, deb-1, catp-1, egl-20, gap-1, exc-5, unc-44, iff-2,
mgl-2, exc-7, unc-41, rbf-1, ace-1, mrp-2, F54D1.6, zip-2, C17H11.6, pde-3, let-756, unc-13, F10E7.9, hlh-11, jph-1, svh-5, ace-2, dlk-1, hda-4, unc-51, ccch-1, mab-31, nhl-1, gar-3, slo-1,
plc-1, sek-1, nhx-4, unc-79, unc-96, cpna-5, tag-343, unc-49, ckr-2, tni-4, F21D12.3, gbb-1, plx-2, jmjd-3.1, fos-1, lin-18, kin-1, rcan-1, gid-2, acy-1, ncr-1, sta-2, cdk-14, jun-1, klu-1,
soc-2, tpa-1, zfh-2, feh-1, egl-30, kin-36, hlb-1, acy-3, ccb-1, aat-5, nhx-5, nhr-3, C24A8.6, egl-44, unc-18, olrn-1, pde-1, clp-4, ceh-18, zag-1, mlk-1, kcc-2, F43B10.1, kin-29, qui-1,
sem-4, gpcp-1, tub-2, egl-8, pat-12, mrp-1, egl-15, sad-1, his-71, unc-43, slo-2, rrc-1, rei-2, mca-2, kin-2, unc-80, sup-37, twk-8, bar-1, unc-53, atgp-1, ptl-1, unc-103, dop-5, unc-10,
unc-9, ist-1, uig-1, klc-2, ras-1, shn-1, dyc-1, frm-3, bug-1, tax-6, lgc-39, unc-64, saeg-1, rpl-11.2, nlg-1, eps-8, unc-83, jnk-1, ZC190.4, egl-10, pde-4, rfip-1, lin-14, unc-104, lin-2,
dgk-1, pdfr-1

Gene list: positive regulation of sprouting of injured axon (GO:0048687)
